# aldose 1-epimerase activity

Organism: Sus scrofa
Source: Gene Ontology annotations
Aspect: molecular function
Evidence codes: IBA biological aspect of ancestor; IEA electronic annotation; ISS sequence or structural similarity

Catalysis of the reaction: alpha-D-glucose = beta-D-glucose. Also acts on L-arabinose, D-xylose, D-galactose, maltose and lactose.

Genes annotated directly (2):
- A0A286ZJJ9: enables, IEA; IBA
- GALM (galactose mutarotase): enables, IEA; IBA; ISS

Identifier: GO:0004034
Parent terms: is a racemase and epimerase activity, acting on carbohydrates and derivatives
